# myosin filament organization

Organism: Danio rerio
Source: ZFIN single-gene phenotypes, by affected structure or process
Aspect: biological process

A process that is carried out at the cellular level which results in the assembly, arrangement of constituent parts, or disassembly of a filament composed of myosin molecules.

Genes whose perturbation gives this phenotype (3):
- ambra1b (autophagy and beclin 1 regulator 1b): (disrupted) AB + MO1-ambra1b ZDB-PUB-140613-2
- obscnb (obscurin, cytoskeletal calmodulin and titin-interacting RhoGEF b): (disrupted) WT + MO2-obscnb ZDB-PUB-120106-16
- ambra1a (autophagy and beclin 1 regulator 1a): (disrupted) AB + MO1-ambra1a ZDB-PUB-140613-2

Further genes annotated to more specific terms (3):
- naca (nascent polypeptide associated complex subunit alpha)
- smyd1b (SET and MYND domain containing 1b)
- smyhc1 (slow myosin heavy chain 1)

Identifier: GO:0031033
Synonyms: myosin filament organisation
Parent terms: is a actin cytoskeleton organization; is a supramolecular fiber organization
Child terms with annotated genes: myosin filament assembly (3)
